microRNA set: endosome fission (GO:0140285)
Species: Mus musculus
Database: miEAA, GO Annotations indirect mature

microRNAs (7):
- mmu-miR-301b-3p
- mmu-miR-181a-5p
- mmu-miR-541-5p
- mmu-miR-7b-5p
- mmu-miR-34b-5p
- mmu-miR-297a-5p
- mmu-miR-17-5p
